Organism: Mus musculus
Source: Enrichr library GeneSigDB
Set type: gene signatures transcribed from tables of published papers
Resource: https://pubmed.ncbi.nlm.nih.gov/22110038/

Genes (597):
Tamm41 Fam216a Mb21d2 Gm10413 Dcph1 Tmem258 1810014F10RIK Slirp Oxld1 Misp3 Spidr Camsap3 Mturn Tdrp Efcab11 Tstd3 Cfap418 Marf1 Pomk 4930555G01Rik Mgarp C2cd5 Firre Tmem260 Izumo4
Eogt Zfp945 Aasdhppt Abcc4 AC102262.1 AC107701.1 AC109272.2 AC112968.1 AC113595.2 AC118698.1 AC119884.2 AC121909.1 AC123606.1 AC125202.1 AC129184.1 AC131756.1 AC133096.1 AC148988.2 AC149055.1 AC151281.1 AC152453.2 AC153591.2 AC154213.2 AC158114.4 AC171401.1
AC190173.1 Accsl Acot13 Acsbg2 Acta2 Actr1b Actr8 Acvr1b Adgrb1 Adhfe1 Adprh Agpat4 Ahnak Akap8l Akap9 Aktip AL670446.2 Ampd3 Anapc4 Ankrd23 Ankzf1 Anp32e Anxa4 Anxa9 Apobec1
Apobec3 Apoc1 Apod Arhgap12 Arid1b Arid2 Arl10 Armc8 Asic2 Asl Aspg Atp6v1g1 Atp8b3 Atrnl1 Atxn3 B3gnt5 B4galnt4 Bag2 BC027344 Bdh2 Bhlha15 Bhlhe40 Birc2 Bmpr1a Bnip3l
Bri3bp Brwd1 Bst2 Btbd19 Zfp607b C2 Calm3 Caly Camk1 Ca13 Casp2 Cbfa2t2 Ccdc138 Ccdc18 Ccdc50 Ccdc61 Ccdc68 Ccdc88c Ccnd1 Ccnt2 Cd9 Cdc14b Cdc23 Cdc25c Cdc42
Cdc42ep5 Cdca2 Cdca7l Cdk6 Cdkn1b Celf5 Cenpk Cep112 Cep43 Cep70 Cers2 Cetn3 Cgref1 Chd5 Chd6 Chd9 Cldn4 Clic1 Clip3 Cmtm8 Cnn2 Cntd1 Colgalt1 Commd1 Cox6a2
Cpsf6 Cpt1b Crat Cryz Cryzl1 Csnk1a1 Ctnnal1 Ctps2 Ctsa Cuedc1 Cwf19l2 Cyb5r1 Cyp51 Arfgef3 Arhgef25 Dapp1 Dclk2 Dcstamp Dctn4 Dcxr Ddit3 Ddx46 Dennd4b Dennd6a Derl2
Diras1 Dleu7 Dmac2l Dmd Dna2 Dnajc22 Dnajc6 Dnase1l1 Dnmbp Dock1 Dock5 Dpp8 Dpys Dtd1 Dtna Dtx1 Dtx4 Ech1 Echs1 Efs Egln1 Elk3 Emp1 Eno2 Epb41l4a
Epdr1 Ephb4 Erc2 Esrp2 Exosc8 Fads1 Fam162a Fam199x Far1 Fbxo3 Fbxo43 Fcho1 Fgf1 Fhip2a Fignl1 Fiz1 Fkbp3 Fkbp7 Fkbp9 Flot2 Fn1 Fndc4 Fnip1 Foxj1 Frmd5
Fut9 Fxyd6 Gabarap Gabbr1 Galnt6 Galnt9 Gapdh Ggt6 Gjb3 Gjb5 Gli1 Glipr2 Gls2 Glyctk Gm3558 Gm4532 Gm5796 Gnb4 Gng3 Gnpda1 Golm1 Gprasp1 Gpx7 Gramd1a Grb10
Gsr Gsta4 Gtf2i Has2 Hat1 Hbp1 Hip1 Hipk3 Hmg20a Hnf1a Hnrnpll Hsd17b1 Hsd3b7 Idh2 Ifi30 Ifitm7 Ifnar2 Ift122 Igdcc4 Igf1r Igflr1 Ikbip Il17b Il18bp Il23a
Ildr1 Ing4 Inhbb Inppl1 Ins2 Insl3 Ip6k2 Irf6 Jak3 Kank3 Kat2b Kat8 Kbtbd11 Kctd15 Kdelr3 Kif13a Kif21b Klf15 Klhdc2 Klhl26 Kmt2e Kndc1 Ldhb Lefty1 Lhfpl4
Lpar2 Lpar6 Lpin1 Lrig2 Lrrc3 Lrrc31 Lrrc34 Ltb4r1 Ly6g6e Ly75 Macroh2a2 Maff Magt1 Map3k12 Map4k4 Mapkapk3 Mastl Matk Mbtd1 Mcam Mcf2l Mcoln1 Mdm4 Mettl27 Mex3a
Mgat4b Micu3 Mid1 Mier1 Mindy1 Mipol1 Mkx Mllt11 Mlx Mmrn2 MMU-MIR-101A Mob3c Mok Mospd2 Mpzl2 Mst1 Map9 Mto1 Mtus1 Mutyh Mvb12b Myb Mynn Narf Nbeal1
Ncam1 Ncapd2 Ncbp2 Ndufa13 Ndufs2 Nedd4 Nemp1 Nenf Neu1 Neurod1 Nf2 Nfatc4 Nfib Nfkb1 Nfyb Nhlrc2 Nhs Niban3 Nisch Nkx6-3 Nlrp4a Nlrp6 Nme3 Nme4 Nono
Nos3 Nr2f6 Nr3c1 Obsl1 Ociad2 ODZ3 Ogt Ooep Osbpl1a Pabpn1 Pacsin3 Padi2 Patl2 Pbx4 Pcbp4 Pcf11 Pck2 Pdcl2 Pdk1 Perp Pgghg Pgm2 Phip Pias2 Pias3
Piga Pik3ip1 Pimreg Pip4p2 Pitpnm1 Pja1 Pkd2 Pla2g4b Plekha2 Plekha7 Plxnb1 Pnma2 Pnrc2 Poglut1 Poglut3 Poli Ppfia4 Ppp1r3c Ppp2r3c Ppp2r5c Prdm1 Prdx2 Prkar1a Proc Prr15l
Prune1 Psip1 Psmd4 Psrc1 Ptbp2 Ptch1 Ptgfrn Ptprk Ptprv Qki Qprt Rab11a Rab31 Rab3il1 Rad54b Rcbtb1 Renbp Rev1 Rexo2 Rgs3 Rilpl1 Rin1 Rinl Rit1 Rlbp1
Rnf13 Zfp26 Rnf19a RP23-113J20.1 RP23-199A2.3 RP23-19L12.4 RP23-285G5.1 RP23-369H9.2 RP23-369H9.3 RP23-391H8.2 RP23-41E14.4 Rpl22 Rpl9 Rprd2 Rsbn1 Rtkn Rtn2 S100a1 Sacs Sat2 Sbf2 Scaper Sephs1 Septin2 Sf3b1
Sfrp4 Sfxn1 Sgo1 Sh3pxd2b She Siah1a Six5 Ska2 Slain2 Slc15a2 Slc1a3 Slc25a2 Slc25a36 Slc25a39 Slc34a3 Slc37a4 Slc38a1 Slc39a13 Slc4a7 Slc6a15 Slc9a8 Smad3 Smarcal1 Sms Snx21
Socs2 Sos1 Spock2 Src Srsf3 St14 St8sia1 Stag1 Stam Stx3 Sycp3 Syncrip Synj2 Tab1 Tagln Tardbp Tbl2 Tceal9 Tfcp2l1 Tekt1 Tet2 Thap3 Thtpa Tia1 Timp1
Tlnrd1 Tmcc2 Tmem106b Tmem161a Tmem186 Tmem39a Tmem51 Tnni3 Tom1l1 Top2b Tpi1 Tpm1 Tpm4 Traf3ip2 Trappc6a Trim11 Trim37 Trim61 Trim67 Triml1 Tro Trpm4 Ttc14 Ttc23 Ttll6
Ttpa Tulp2 Tyro3 Uap1l1 Ubl4a Ubxn11 Uevld Usp46 Uty Vcan Vldlr Vpreb1a Vps36 Vps37d Vps54 Vsig10 Wdr33 Wdr35 Wdr76 Wwp1 Yipf6 Ypel1 Zbtb12 Zbtb34 Zbtb4
Zbtb5 Zc3h7a Zdbf2 Zfp12 Zfp189 Zfp229 Zfp239 Zfp420 Zfp60 Zfp606 Zfp64 Zfp655 Zfp704 Zfp773 Zfp799 Zfp827 Zfp867 Zfp87 Zfp870 CYHR1 Zmynd10 Zfp74

Gene list: 18614019-TableS4a
Study: PMID:18614019
